# ZNF14 (zinc finger protein 14)

Organism: Homo sapiens
Source: ChEA3 tissue library, ovary
Content: genes co-expressed with the factor in samples of this tissue

Co-expressed genes (300):
AC097463.1, OR1D3P, RPS20P5, RP11-195C7.2, HNRNPA1P59, OR8B8, AGGF1P5, TEKT4, YWHAZP2, NUDT6, CSNK1A1L, HLA-DPA3, ZNF626, SAPCD2P2, EIF2S3B, AC097533.1, POC1B-GALNT4, RP11-46P12.1, RP11-366M4.14, OTX1, ZDHHC13, CTC-421K24.1, RP11-632K21.7, FBXO43, PARP1P1,
TMEM167B, ZNF486, RP4-799P18.5, ASNSP6, RP11-65B23.3, TMEM132C, LINS1, TM2D3, AC011515.2, CNGA3, ZNF253, ATP1B2, DNAJB8, RP5-1050K3.3, ZNF470, RMND5A, POLR2J2, ZNF93, COA8, TRAV1-2, RPL10P5, KYNUP2, PHETA2, ERP29P1, ZNF322,
PCMTD2, UNK, GLRX5, FAF2, ZNF681, MARK2P4, ZNF709, HBP1, MBOAT1, ZNF148, RP11-428F18.2, PAGE4, PCMTD1, TMEM50B, RP11-1012A1.7, TFDP3, CTD-2345M20.2, HMGB1P38, RNF2, ZNF850, KLHL24, ZNF701, ZNF708, VN1R85P, RP11-115M14.1,
NDUFB1, MYNN, LCOR, CTB-179I1.1, ZNF627, PRB4, SLC30A6, TPRX1, TIA1, DDX20, NRSN1, LZTFL1, PCNP, ZNF564, DIPK2A, ZNF737, PPP1CB, VPS53, C21orf91, MAGT1, RBBP4, ALG10B, TRIM39-RPP21, CAPZA2, LARS2,
PHB2, SYPL1, RO60, MRPL42, ANAPC16, ZNF254, RP11-325K19.2, CPNE3, ZNF43, STK38L, LETMD1, ZNF678, POLR1B, ADIPOR1P1, SPAST, CICP23, ZNF32, LRRC75A, MAT2B, ZBTB41, ZNF808, RASSF9, ZNF506, ALMS1, ZBTB44,
TMEM106B, CTSLP2, SKIL, KATNBL1, ZNF543, PHC3, AHR, ASS1P7, CDC37P1, DCUN1D1, YIPF4, ZNF136, YAF2, OSBPL10, CXADR, AC226119.4, ARPC5, PEX1, ZNF250, ZNF623, LIN7C, RP11-472E5.3, PLCG2, THNSL1, ZNF91,
RPEL1, ZNF443, AFTPH, ZNF800, LYRM7, SACK1A, ZNF493, EXOC6, MAGED2, FAM8A1, RPS7, N4BP2L1, SAMD13, ZBTB10, CTD-2192J16.17, SLC33A1, SERP1, OR8G7P, RP11-255H23.2, SUGT1, CARF, ING4, POGLUT1, NAB1, L34079.2,
SH3YL1, PPEF2, SLC44A1, ATL2, PPP4R2, DPY19L4, MFN1, EXOC4, KANSL1L, ZNF791, SLC35A3, XPO1, TMEM67, ODCP, ARL14EP, CREB1, ZNF525, MOB1A, ZNF649, RP11-705C15.2, APBB3, OR2T35, ZNF440, RPL24, STON1,
ETNK1, ZNF680, ZNF451, HLA-DMB, STAG2, SRP9, MTND4P32, FASTKD2, HOXD1, ZNF816, MROH7-TTC4, RP11-290H9.2, REST, FNIP1, ZMYM1, RIMBP3B, CLDN19, H2BC4, ZNF548, YEATS2, CEPT1, ADD3, SLC35A5, CDC16, AC069213.4,
IGHV3-20, MTND2P26, OR5BC1P, THADA, FAM204A, ENPP4, OMA1, ATP6V1A, CD164, TTC5, TBL1XR1, CEP70, KBTBD3, AC005086.3, ZNF420, TOR1AIP2, DOK5, RPS3A, EIF4A2, RPS23P6, MPP7, RP11-19G24.2, NEK4, TRUB1, MOB4,
CMTM6, ARHGAP12, RPL10A, FZD3, USP53, RNF170, NDUFB5, NPL, COP1, NCKAP1, ZNF33A, RBM22P12, ZNF124, VDAC1P11, ZNF28, FBXL5, ZFX, RP11-641C17.2, SDHD, R3HDM2P1, BMPR1A, SLC35F5, RPL18A, RSBN1, PEX13,
RIMBP3C, FAABTP, POLR3F, PPM1A, IFIT1, MRPL22P1, RC3H1, ZNF140, HIPK3, MIER1, SAMTOR, TMEM14B, LMBRD1, APPL1, PRKCI, ZIK1, CREB3L4, TSLIG2, EPM2AIP1, TMEM33, ATP6AP2, ZNF426, ANKRD46, PYURF, KRIT1
